Organism: Mus musculus
Source: Rat Genome Database disease ontology annotations
Evidence codes: IEP expression pattern

Genes annotated directly (3):
- Il6 (interleukin 6): IEP PMID:30249047
- Il10 (interleukin 10): IEP PMID:30249047
- Il1b (interleukin 1 beta): IEP PMID:30249047

Disease: gastric dilatation
Abnormal distention of the STOMACH due to accumulation of gastric contents that may reach 10 to 15 liters. Gastric dilatation may be the result of GASTRIC OUTLET OBSTRUCTION; ILEUS; GASTROPARESIS; or denervation.
Identifier: DOID:3229
Synonyms: Gastric Dilation; Stomach Dilatation; Stomach Dilation
Parent terms: is a stomach disease
